Organism: Homo sapiens
Source: Human Phenotype Ontology gene annotations

Genes with this phenotype in their diseases (1):
- ZEB2 (zinc finger E-box binding homeobox 2): Mowat-Wilson syndrome due to monosomy 2q22 (ORPHA:261537, very rare); Mowat-Wilson syndrome due to a ZEB2 point mutation (ORPHA:261552, very rare)

Phenotype: Webbed penis
Ventral skinfold extending from penis to scrotum.
Identifier: HP:0030264
Parent terms: is a Abnormal penis morphology
